Organism: Xenopus laevis
Source: Gene Ontology annotations
Aspect: biological process
Evidence codes: IEA electronic annotation; IMP mutant phenotype; ISS sequence or structural similarity

Genes annotated directly (2):
- meis3.L (Meis homeobox 3 L homeolog): acts upstream of or within, IMP PMID:10096059
- meis3.S (Meis homeobox 3 S homeolog): acts upstream of or within, ISS

Genes annotated directly: acts upstream of or within, IEA (20):
dclk1.L, reln.L, pax6.L, dclk2.L, robo3.S, eif2b4.L, dclk2.S, pax6.S, dclk1.S, ptprz1.S, shh.L, dcx.S, dcx.L, prox1.L, ptprz1.L, robo1.L, shh.S, robo1.S, eif2b2.L, robo3.L

Further genes annotated to more specific terms (86):
- agtpbp1.L (ATP/GTP binding carboxypeptidase 1 L homeolog)
- ascl1.L (achaete-scute family bHLH transcription factor 1 L homeolog)
- bag6.L (BAG cochaperone 6 L homeolog)
- bag6.S (BAG cochaperone 6 S homeolog)
- c-answer.L (cold-blooded animal-specific wound epithelium receptor-binding protein L homeolog)
- clp1.L (cleavage factor polyribonucleotide kinase subunit 1 L homeolog)
- ctnna2.L (catenin alpha 2 L homeolog)
- dbx1.L (developing brain homeobox 1 L homeolog)
- dbx1.S (developing brain homeobox 1 S homeolog)
- dlx2.L (distal-less homeobox 2 L homeolog)
- edil3.L (EGF like repeats and discoidin domains 3 L homeolog)
- fbxo45.L (F-box protein 45 L homeolog)
- fgf2.L (fibroblast growth factor 2 L homeolog)
- fgf9.S (fibroblast growth factor 9 S homeolog)
- foxa4.L (forkhead box A4 L homeolog)
- foxb1.S (forkhead box B1 S homeolog)
- foxd1.L (forkhead box D1 L homeolog)
- foxn4.S (forkhead box N4 S homeolog)
- foxp2.L (forkhead box P2 L homeolog)
- fzd4.S (frizzled class receptor 4 S homeolog)
- git1.L (G protein-coupled receptor kinase interacting ArfGAP 1 L homeolog)
- git1.S (G protein-coupled receptor kinase interacting ArfGAP 1 S homeolog)
- git2.L (G protein-coupled receptor kinase interacting ArfGAP 2 L homeolog)
- hes7.L (hairy and enhancer of split 7, gene 1 L homeolog)
- hesx1.L (HESX homeobox 1 L homeolog)
- hesx1.S (HESX homeobox 1 S homeolog)
- hoxd1.S (homeobox D1 S homeolog)
- hspg2.L (heparan sulfate proteoglycan 2 L homeolog)
- ier3ip1.L (immediate early response 3 interacting protein 1 L homeolog)
- irx1.L (iroquois homeobox 1 L homeolog)
- irx1.S (iroquois homeobox 1 S homeolog)
- irx2.L (iroquois homeobox 2 L homeolog)
- irx2.S (iroquois homeobox 2 S homeolog)
- irx3.L (iroquois homeobox 3 L homeolog)
- irx3.S (iroquois homeobox 3 S homeolog)
- irx4.L (iroquois homeobox 4 L homeolog)
- irx4.S (iroquois homeobox 4 S homeolog)
- irx5.L (iroquois homeobox 5 L homeolog)
- irx5.S (iroquois homeobox 5 S homeolog)
- lhx1.L (LIM homeobox 1 L homeolog)
- lrp6.L (LDL receptor related protein 6 L homeolog)
- mak.L (male germ cell associated kinase L homeolog)
- mettl14.L (methyltransferase 14, N6-adenosine-methyltransferase non-catalytic subunit L homeolog)
- mkx.L (mohawk homeobox L homeolog)
- mkx.S (mohawk homeobox S homeolog)
- mnx1.L (motor neuron and pancreas homeobox 1 L homeolog)
- mnx1.S (motor neuron and pancreas homeobox 1 S homeolog)
- ncbp2.L (nuclear cap binding protein subunit 2 L homeolog)
- ndnf.L (neuron-derived neurotrophic factor L homeolog)
- neurod4.L (neuronal differentiation 4 L homeolog)
- notch1.L (notch 1 receptor L homeolog)
- nr6a1.S (nuclear receptor subfamily 6 group A member 1 S homeolog)
- olig2.L (oligodendrocyte lineage transcription factor 2 L homeolog)
- pak2.L (p21 protein (Cdc42/Rac)-activated kinase 2 L homeolog)
- pals1.L (protein associated with LIN7 1, MAGUK p55 family member L homeolog)
- plxna3.L (plexin A3 L homeolog)
- plxna4.L (plexin A4 L homeolog)
- plxna4.S (plexin A4 S homeolog)
- polr3e.L (polymerase (RNA) III (DNA directed) polypeptide E (80kD) L homeolog)
- pou3f1.L (POU class 3 homeobox 1 L homeolog)
- pou3f2.L (POU class 3 homeobox 2 L homeolog)
- pou3f2.S (POU class 3 homeobox 2 S homeolog)
- pou3f3.S (POU class 3 homeobox 3 S homeolog)
- pou3f4.L (POU class 3 homeobox 4 L homeolog)
- ptf1a.L (pancreas associated transcription factor 1a L homeolog)
- rara.S (retinoic acid receptor alpha S homeolog)
- sall1.L (spalt-like transcription factor 1 L homeolog)
- sall1.S (spalt-like transcription factor 1 S homeolog)
- sall3.L (spalt-like transcription factor 3 L homeolog)
- sall3.S (spalt-like transcription factor 3 S homeolog)
- sall4.L (spalt-like transcription factor 4 L homeolog)
- sall4.S (spalt-like transcription factor 4 S homeolog)
- sez6l.S (seizure related 6 homolog-like S homeolog)
- sez6l2.L (seizure related 6 homolog like 2 L homeolog)
- sez6l2.S (seizure related 6 homolog like 2 S homeolog)
- sox10.L (SRY-box 10 L homeolog)
- sptbn1.L (spectrin, beta, non-erythrocytic 1 L homeolog)
- tigd5.L (tigger transposable element derived 5 L homeolog)
- tmx2.S (thioredoxin related transmembrane protein 2 S homeolog)
- tshz1.L (teashirt zinc finger homeobox 1 L homeolog)
- vax2.L (ventral anterior homeobox 2 L homeolog)
- ventx2.2.L (VENT homeobox 2, gene 2 L homeolog)
- ventx2.2.S (VENT homeobox 2, gene 2 S homeolog)
- ventx2.L (VENT homeobox 2 gene 1 L homeolog)
- ventx2.S (VENT homeobox 2 gene 1 S homeolog)
- wnt1.L (Wnt family member 1 L homeolog)

GO term: central nervous system development
The process whose specific outcome is the progression of the central nervous system over time, from its formation to the mature structure. The central nervous system is the core nervous system that serves an integrating and coordinating function. In vertebrates it consists of the brain and spinal cord. In those invertebrates with a central nervous system it typically consists of a brain, cerebral ganglia and a nerve cord.
Identifier: GO:0007417
Synonyms: CNS development
Parent terms: is a system development; is a animal gross anatomical part developmental process; part of nervous system development
Child terms with annotated genes: brain development (70); spinal cord development (12); central nervous system morphogenesis (2); preganglionic parasympathetic fiber development (3); central nervous system neuron differentiation (15); oligodendrocyte differentiation (2)
